Organism: Homo sapiens
Source: Harmonizome dataset Pathway Commons Protein-Protein Interactions
Set type: interacting protein
Association: protein-protein associations from low-throughput or high-throughput protein-protein interaction data
Measurement: association by data aggregation

Genes (374):
SDF2, TNPO2, TRAF6, SLC25A11, GOT1, PRKAB1, EZR, RPS11, SIRT7, ENO1, RPN2, HDHD5, VARS1, MTA2, PFKP, EIF4A1, SUMO2, FERMT2, USP12, VCP, IQGAP1, PFKL, YBX3, NHERF1, TXN,
AFG3L2, RAN, RPS25, HUWE1, UBA6, DDX20, IPO7, PSMD6, NACA, RPS24, TARS1, XRCC6, ATP5F1B, FBXO6, NME2, MCM5, TPI1, TUBA1B, PRDX6, PSMC1, DTD1, UGDH, HSD17B12, KRT8, PCBP1,
HEBP2, WDR1, INPP4B, PSMC6, PHKG2, HLA-B, TPM1, ANKFY1, LDHB, DSP, PRDX3, KPNB1, DMWD, PHLPP1, RPS6KA3, IMMT, KYNU, GPI, SARS1, PGK1, PPP2R2D, ACLY, PRPF8, GAPDH, IDH1,
TUBA1C, NUP205, XRCC5, NUMA1, MARK2, ATG7, CDK5, ATP2A2, VDAC2, RAP2C, ABCD3, RPL18, CNDP2, DNAJB1, RPLP2, HNRNPK, PAK2, TRAP1, BZW2, GANAB, ANP32A, STAU1, COPA, AUP1, SCLY,
TRIM25, APEX1, PHKA2, JUP, KRT85, MOG, SHMT2, UNC45A, EEF1A1, EEF2, FTO, SEC23A, ACTN4, IDH2, CFTR, CDC37, FOXO3, FTSJ1, ZC3H15, PDIA4, OTUD4, PRDX1, WDR48, PHB1, RPS16,
MYH9, SLC3A2, TKFC, TIMM44, RPS2, PSMD2, TUBB, NDUFS2, ARPC4, CAMKMT, CDK2, CDC73, PABPC1, HSPA1B, RTCB, GALK1, EEF1A2, UBFD1, PRKAR2A, PCK2, TMED10, P4HB, MDH2, HNRNPA2B1, EIF4G3,
RPLP0, FBXO25, OPA1, OAT, RAB1A, TRIM28, ACACA, DDX3X, F7, RPS19, CKB, XPO5, GCN1, ZNF622, RACK1, AARS1, CFL1, USP46, HRNR, TUBA3C, SYNCRIP, FLNC, DHX9, PGM2, HADHB,
NIPSNAP1, TIMP2, HADHA, TNPO1, ACTB, CSE1L, BZW1, GLA, ESYT2, ATIC, NIPSNAP2, YBX1, ULK1, CCDC47, ZNFX1, HSPB1, PFAS, VPS45, GEMIN4, LARS1, NDUFA5, VCL, UBD, EIF6, DRG1,
ETFA, GTF3C4, ARF6, KRT36, SUCLG2, YWHAZ, PKM, PLCB3, YWHAH, HSP90AA1, FIS1, TGM2, SIN3A, CLTCL1, NMD3, ACTN1, ATAD3C, KRT33B, PRXL2A, KRT31, G6PD, GBP1, NSDHL, ALB, MOGS,
YWHAE, PARP1, GPHN, SF3B1, STRAP, IRAK1, AHNAK, COPG1, RPS6KA1, HDAC5, SPTAN1, TRIP13, CTSD, ABCF1, CLN3, KRT77, TELO2, CLIC1, RIF1, ABAT, CLTC, RUVBL1, KRT10, PSMB2, ACAD9,
P4HA2, CUL3, PKLR, CS, STUB1, GH1, PUS1, CAND1, PHGDH, HK1, HSPH1, ACTC1, DCXR, MYCBP, DAGLB, MED14, SSBP1, ACAA1, DNM1L, DYNC1H1, KRT19, PRDX2, SEC61A2, HBB, LDHA,
GSN, TUBB1, RPS7, TMX1, HSPE1, PDIA3, HSPA5, ARF1, TUBA1A, RPS14, SLC25A22, IDH3A, KRT18, DCPH1, BAG5, GARS1, SCO2, AP3D1, CTSB, ESYT1, CYC1, SYNE1, ALDOA, RPS10, TUBB3,
SRM, TUBB2A, MTHFD1, COX15, DSG1, FKBP1A, FASN, S100A8, UBC, COXFA4, TAGLN2, EEF1G, HSPA9, OXSR1, HSPD1, XPO1, HSP90B1, ECT2, SARS2, XPOT, CTTN, SEC22B, RPL31, MCC, PFN1,
FXR2, ANXA2, FLNB, ANP32B, NIF3L1, HSPA8, SFXN4, OTUB1, PYGB, HSP90AB1, CAD, CAPZB, SCRIB, TSNAX, ASNS, ALDOC, PHKA1, NUP93, RAB7A, PSMA7, FKBP4, TRMT2A, SLC25A10, TUBB4B, PA2G4,
FANCI, TKT, NPM1, METAP2, PRKDC, MYH10, ECPAS, NME1, SIGMAR1, UBE2L3, NANS, DHX29, YWHAB, FLNA, RYK, ACO2, RAB10, PSMA5, YME1L1, ARHGAP1, NUP155, HYOU1, ATAD3A, CCT7

Set: NPEPPS
aminopeptidase puromycin sensitive. This gene encodes the puromycin-sensitive aminopeptidase, a zinc metallopeptidase which hydrolyzes amino acids from the N-terminus of its substrate. The protein has been localized to both the cytoplasm and to cellular membranes. This enzyme degrades enkaphalins in the brain, and studies in mouse suggest that it is involved in proteolytic events regulating the cell cycle. [provided by RefSeq, Jul 2008] (NCBI Entrez Gene Database, 9520)
Link: http://www.ncbi.nlm.nih.gov/gene/9520
